PMC5992987 F4
Homo sapiens, Enrichr library PFOCR Pathways 2023

Study: PMC5992987
Set type: genes read from a pathway figure of a published paper
Resource: https://pfocr.wikipathways.org/

Genes (25):
BRCA1, BUB1, CCNE1, CCNE2, CENPA, CENPE, DNMT1, E2F1, E2F2, FOXM1, H2AZ1, HDAC1, IGF2BP3, LMNB2, MCM5, MTFR2, MYB, MYC, NEK2, NOP2, PARP1, PHF19, PRR11, RRM2, UBE2C
